amidinotransferase activity
Danio rerio, Gene Ontology annotations

Catalysis of the reversible transfer of an amidino group to an acceptor.

Identifier: GO:0015067
Synonyms: transamidinase activity
Parent terms: is a transferase activity, transferring one-carbon groups
Child terms with annotated genes: glycine amidinotransferase activity (1)
Aspect: molecular function
Evidence codes: IEA electronic annotation

Genes annotated directly (1):
- gatm (glycine amidinotransferase (L-arginine:glycine amidinotransferase)): enables, IEA
